# Joubert Syndrome 18

Organism: Rattus norvegicus
Source: Alliance of Genome Resources disease annotations
Evidence codes: IEA electronic annotation

A Joubert syndrome that has material basis in homozygous mutation in the TCTN3 gene on chromosome 10q24.

Associated genes (1):
- Tctn3 (tectonic family member 3): implicated via orthology, IEA based on TCTN3 (Hsa)

Identifier: DOID:0110987
Synonyms: JBTS18
Parent terms: is a Joubert syndrome
